GO term: type III intermediate filament
Species: Canis lupus familiaris
Database: Gene Ontology annotations
Description: A type of intermediate filament, typically made up of one or more of the proteins vimentin, desmin, glial fibrillary acidic protein (GFAP), and peripherin. Unlike the keratins, the type III proteins can form both homo- and heteropolymeric IF filaments.
Identifier: GO:0045098
Parent terms: is a intermediate filament
Aspect: cellular component
Evidence codes: IBA biological aspect of ancestor; IEA electronic annotation

Genes annotated directly (1):
- PRPH (peripherin): is active in, IBA | located in, IEA
